Organism: Homo sapiens
Source: ChEA3 tissue library, heart
Content: genes co-expressed with the factor in samples of this tissue

Co-expressed genes (300):
PTPN13 NR6A1 FOXA1 ERVV-2 SALL1 EPHA6 SOFU1 TRPM6 STXBP5L PLPPR1 CCKBR AMOT SYT10 ZNF280C TOX3 DSCAM ACVR2B BRCC3P1 MINAR1 FLRT3 RFX6 CLDN2 GLYATL2 CTAGE14P NASP
DGKK RPL17P22 GLYATL1P2 UNC5D GLYATL1P4 WDHD1 RP11-142C4.5 RP11-142C4.4 PLCH1 RP6-149D17.1 OR51Q1 SMARCC1 HNF1B APELA MTAPP2 LAGE3P1 TPM3P6 CPSF3 RP11-1275J23.3 ZNF280B TRIM71 CAPN13 CLVS2 PRDM1 SEPTIN3
UGT3A2 ANKRD45 CASK PROKR1 KIAA1958 SEMA3E NCAPD2P1 POLA1 FKBP1AP2 SYTL5 RP11-235G24.2 TPM3P9 NEO1 WNK3 RP11-91J3.1 RP11-551G24.2 KIF15 NUCLEOLIN FOXI2 SLC10A4 ZNF608 PRTG RP11-175P13.3 EXPH5 DEPDC1B
OVOL2 RPL5 KIT CAB39P1 RP11-65E22.2 PEG10 CCDC34 TET1 ST8SIA3 GREB1L RP11-268I9.1 FGD6 LINGO2 PRRC2C CBX5 ABCB11 AL121578.5 AIM2 SCAF4 RP11-1396O13.2 SKA1 CRIPTOP7 ACSBG2 DNA2 CDCA7
CHRNA3 RPL21P121 DYDC2 CTC-260E6.7 OR7E117P CSE1L CBX1 RP11-162A23.5 BRWD3 RP11-576C12.1 FBXO5 ZNF93 RP11-325L12.5 KDM6A SLC25A39P1 RP11-420K14.3 SALL4 DTL THAP5P1 ZNF730 ZNF280A RAD51AP1 FAM184A AADAT FANCD2
PROM1 TIAM2 AC023283.1 EXO1 SIN3A RP11-624D20.1 STOX1 KIF4A SMC1A TCF20 STIL CTD-2339M3.1 MKI67 CHST9 NETO1 AFF2 HACD3 CCDC150 PRR14L RPS20P21 VN1R82P PLPPR5 POU2F1 RP11-1035H13.3 HELLS
USP51 CCDC77 RNASEH1P1 EZH2 GRIN2B FANCI BNIP3P17 KDM1A CSNK2A2 TAC3 MSH2 GAD1 ZNF124 RFWD3 RP11-1396O13.1 MCM8 CDC7 EPHB2 CEP72 LAMA1 POLHP1 HHEX KIF5C BRIP1 NUP50
SCML2 BLM STRBP PRKDC PSKH2 RAB3C ESRP1 POLD3 RUBCNL NCAPH E2F5 ADAM28 RP11-520B13.8 MCM10 LIX1 SLC35B4 BNIP3P22 ST8SIA2 CPAP JADE3 CTSV RP11-746P2.3 NPM1P43 AGO1 RP11-333E13.2
FAM89A DDIAS SOST SPDL1 PNKDP1 NLN SLC6A16 CCNJ RGPD1 HASPIN RP11-214K3.5 JAKMIP2 BMPER KCNK10 TCP11X2 RP11-598P20.3 RIMKLBP1 PNN ANKRD20A18P VIL1 MSH6 RAB25 GINS1 COL19A1 CDC6
PRIM1 PTCH1 CNOT1 RP11-777F6.3 HNRNPD ADAM22 PIGCP1 BPNT2 HMGB1P7 P3H2 CHEK1 PPM1H ESPL1 KIF24 CECR2 MYCL BUB1B MASTL ACP3 NKX2-2 RRM2 NPM1 CSTF3 ACRV1 ARHGAP19
THPO RP11-589M4.4 FBLN7 RAB3B AC104389.32 ZNF792 XRCC5 LRRC4 NUP160 PET117 ENPP2 ANKRD61 KIF23 KEL CHRNB4 GOLM1 ZNF334 ZNF852 LL0XNC01-116E7.1 DUSP6 SLC17A8 ZNF391 ATP5MFP6 MAP3K9 SPOCK3
DLGAP5 KIF18A ENPP7P8 NDC1 AC012501.3 TIAM1 CYB5D1 REST FIRRM ATP6V0A2 CRACD SMC3 SYNDIG1L RP11-365D9.1 CTC-287O8.1 NKX2-3 RP11-420K14.6 PPAT SAP130 GSX2 LGR4 SENP1 GRIA3 MIP EML5

Transcription factor: ATOH1 (atonal bHLH transcription factor 1)
